Transcription factor: ZNF287 (zinc finger protein 287)
Species: Homo sapiens
Database: DoRothEA, low-confidence levels D and E
Confidence scale: A (highest, curated) to E (lowest, predicted from motifs or co-expression)

Confidence E, positive mode of regulation (507):
AAR2, ABCA3, ABRAXAS2, ACAA2, ACADSB, ACP1, ACP2, ACTR8, ADH5, ADPRH, ADSL, AFG3L2, AGA, AGGF1, AGL, AIMP2, AK8, ALG1, ALG14, ALG5, ALKBH2, ALKBH3, ALKBH4, ALKBH8, AMACR,
ANXA7, AP5M1, AP5S1, APC, APEX1, ARID5A, ARL2BP, ARMCX5, ARV1, ASB13, ASB8, ASCC1, ASF1A, ASTE1, ATMIN, ATP5F1C, ATP5PB, ATP6V1H, ATRN, ATXN10, B4GALT3, BBS4, BCL9, BECN1, BPNT1,
BRCC3, BRF2, BTF3L4, C17orf75, C18orf21, C1GALT1C1, C5orf22, C6orf89, CCDC188, CCDC25, CCDC71, CCDC87, CCNB3, CCT6B, CDC123, CDC23, CDNF, CENPBD1P, CENPH, CFAP263, CHAF1B, CHAMP1, CHCHD7, CHST10, CLCC1,
CLP1, COG2, COG6, COMMD8, COPG2, COPS4, COPS7A, COX15, COX18, CPPED1, CPSF3, CPT2, CROT, CSTF1, CSTF2, CSTF2T, CUL1, CUTC, CYB561D2, CYB5D2, CYB5R1, DARS2, DAZAP2, DBR1, DBT,
DCLRE1A, DCLRE1B, DDB1, DDX1, DDX19B, DDX20, DDX24, DDX28, DDX50, DECR1, DHDDS, DHFR2, DHRS7B, DHX36, DHX57, DIS3L, DLD, DMAC2L, DNAJC24, DNAJC30, DNASE1L1, DOLK, DSN1, DSTYK, DTD1,
DUS4L, EAPP, EHHADH, EID1, EID2, EIF2AK1, EIF2B1, ELAC1, ELAC2, ELP3, ELP6, EMC4, ENOX2, ENTPD5, EPM2A, EPRS1, ERCC4, ERICH6, ERLEC1, EXO5, EXOC1, EXOG, FAAP24, FANCM, FASTKD3,
FBXL5, FBXO21, FBXO36, FBXO38, FBXO4, FBXO9, FBXW2, FECH, FEN1, FEZ2, FGFBP3, FH, FKTN, FRG1, FUCA1, FUCA2, GDE1, GFM1, GGACT, GK5, GLE1, GLO1, GLT8D1, GNPDA2, GOLGA5,
GPD1L, GPN1, GPR34, GRIN3A, GSK3B, GSPT2, GTF2E1, GTF2H5, GTF3C3, GTF3C4, HACL1, HADHA, HAUS1, HIF1AN, HINT2, HLCS, HRCT1, IFRD1, IFT22, IFT52, IFT70A, IFT70B, IL32, IMPA1, IMPACT,
INTS14, IPO9, IRAK1BP1, ITFG1, JKAMP, JMJD6, KAT14, KAT7, KBTBD4, KCNAB2, KCTD18, KDM3B, KDM4D, KIAA1143, KICS2, KIF20B, KIFBP, KLHL12, KLHL27, KRABD1, KTI12, KYAT3, L2HGDH, LACTB2, LANCL1,
LANCL2, LARP7, LCMT2, LDHB, LIN52, LYPLAL1, LYRM2, MAGED1, MAGEE1, MAGEF1, MAGI2, MAP10, MBTPS2, MCM2, MCM4, MED29, MED7, METAP2, MFSD1, MIPEP, MIS18A, MKRN1, MLH1, MMADHC, MMUT,
MOAP1, MOCS3, MORN2, MPPE1, MRM2, MRPL10, MRPL13, MRPL15, MRPL16, MRPL44, MRPL49, MRPS11, MRPS14, MRPS16, MRPS23, MRPS28, MSH2, MTCH2, MTFMT, MTIF2, MTMR6, MTNAP1, NAB2, NAT1, NBN,
NCOA4, NDUFAF1, NDUFS1, NFKB2, NHLRC1, NIF3L1, NIPSNAP1, NIPSNAP2, NIT2, NSF, NT5DC1, NUBPL, NUDCD2, NUDT16, NUDT7, NUP133, NUP37, OARD1, OCRL, OPA1, ORC3, OXSM, PALB2, PARL, PARN,
PARS2, PCBD2, PCGF6, PCNA, PDCD10, PDHB, PEX11B, PEX2, PEX3, PEX7, PHAX, PIGB, PIGBOS1, PIGC, PIGM, PIGS, PIGW, PIGX, PIK3C3, PIK3R4, PLAA, PLAAT1, PLPP6, PNPLA4, PNPO,
POFUT1, POLR2B, POLR2C, POLR2G, POLR3C, POLR3F, POP4, POT1, PPA2, PPCS, PPP1R8, PPP2R5C, PRDX3, PRKAG1, PRMT6, PSMA5, PSMC1, PSMC2, PSMD1, PSMD14, PWP1, QNG1, RAD17, RAMAC, RARS1,
RBBP7, RBIS, RFC3, RFT1, RMDN1, RMDN2, RNF26, RPA1, RPL7L1, RRAGA, RTCB, RTL6, RTN4IP1, RWDD2B, RXYLT1, SC5D, SCAF8, SCRN3, SDAD1, SDHC, SEC22C, SEPHS2, SETD1B, SF3A3, SKIC8,
SLC25A46, SLC30A9, SLC35E3, SLC35G1, SLC38A7, SLC39A11, SLC39A9, SLC4A1AP, SLC67A2, SLC9D1, SMC2, SMG8, SMIM19, SNAP29, SNRPB2, SNX2, SNX4, SPATA31H1, SPCS1, SPDL1, SPDYE3, SPRYD7, SRR, SSBP1, STEEP1,
SUPT16H, SUV39H1, SWSAP1, TACO1, TARBP1, TATDN3, TBCEL, TCFL5, TGFBRAP1, THAP10, THUMPD3, TIGD6, TIRAP, TMEM128, TMEM14B, TMEM17, TMEM186, TMEM209, TMEM62, TMX4, TOMM70, TOP2B, TRAM1L1, TRAPPC11, TRAPPC13,
TRMO, TRMT10C, TRMT5, TRMT61B, TSLIG1, TSN, TSNAX, TSPYL4, TSPYL5, TTF1, TUBGCP3, TUBGCP5, TXNDC9, TXNRD3, UBLCP1, UBR3, UBR7, UFL1, UMPS, UNC50, UPRT, UROD, UROS, USP5, USP51,
UTP11, UTP23, VDAC3, VIRMA, VMA22, VPS25, VPS33A, VPS35L, VPS4B, VRK1, WASHC5, WDHD1, WDR3, WDR35, XRCC5, YIPF5, ZBED3, ZBTB14, ZBTB24, ZBTB6, ZC3H13, ZC3H4, ZCCHC4, ZCRB1, ZDHHC24,
ZDHHC4, ZFP3, ZGLP1, ZHX3, ZIK1, ZKSCAN2, ZNF134, ZNF155, ZNF200, ZNF268, ZNF275, ZNF362, ZNF396, ZNF416, ZNF441, ZNF446, ZNF449, ZNF45, ZNF530, ZNF629, ZNF658, ZNF687, ZNF689, ZNF699, ZNF747,
ZNF75A, ZNF77, ZNF813, ZNF85, ZSCAN25, ZSCAN32, ZWILCH
